Organism: Homo sapiens
Source: Orphanet rare diseases and associated genes

Associated genes (1):
- KIF15 (kinesin family member 15): disease-causing germline mutation(s) (loss of function), PMID:28150392 PMID:27549381

Disease: 21q22.11q22.12 microdeletion syndrome
A rare, genetic, chromosomal anomaly syndrome resulting from a partial deletion of the long arm of chromosome 21 characterized by pre- and post-natal growth delay, short stature, intellectual disability, developmental delay with severe language impairment, thrombocytopenia, and craniofacial dysmorphism which may include microcephaly, downslanted palpebral ﬁssures, low-set ears, broad nose, thin upper vermillion, and downturned corners of the mouth. Brain MRI abnormalities (such as agenesis of the corpus callosum), behavioral problems and seizures may be associated.
Identifier: ORPHA:261323
Parent terms: is a Pierre Robin syndrome associated with a chromosomal anomaly; is a Partial deletion of the long arm of chromosome 21 syndrome; is a Multiple congenital anomalies/dysmorphic syndrome-intellectual disability; is a Genetic multiple congenital anomalies/dysmorphic syndrome-intellectual disability; is a Syndromic constitutional thrombocytopenia
